HBB (Homo sapiens): relations recorded in curated interaction databases

HBB interacts with ACAA1 (BioGRID) [PMID 33961781]; AGA (IntAct/BioGRID) [PMID 26186194, 28514442, 33961781]; AGR2 (BioGRID) [PMID 30575818]; AKT1 (BioGRID) [PMID 16027165]; ANXA9 (BioGRID) [PMID 33961781]; APCDD1 (IntAct/BioGRID) [PMID 28514442]; APOA1 (BioGRID) [PMID 24981860]; ARHGAP24 (BioGRID) [PMID 36168627]; ARHGEF25 (BioGRID) [PMID 32203420]; ARHGEF6 (IntAct/BioGRID) [PMID 32203420]; ARMH1 (BioGRID) [PMID 33961781]; ATF1 (BIND) [PMID 15806162]; ATF2 (BIND) [PMID 15546613]; ATP6V0C (BioGRID) [PMID 33961781]; AURKA (BioGRID) [PMID 32989298]; BCAR1 (IntAct) [PMID 28007913]; BCL3 (BIND) [PMID 15829968]; BMP2K (IntAct) [PMID 35452674]; BMP5 (IntAct/BioGRID) [PMID 28514442, 33961781]; BNC1 (BioGRID) [PMID 33961781]; BRD2 (BioGRID) [PMID 30554943]; C1QL3 (BioGRID) [PMID 33961781]; C2CD4A (BioGRID) [PMID 33961781]; C9orf85 (BioGRID) [PMID 33961781]; CACUL1 (BioGRID) [PMID 33961781].
HBB interacts with CCAT1 (BioGRID) [PMID 34431227]; CDK2 (BioGRID) [PMID 21319273]; CDYL (BioGRID) [PMID 33961781]; CEP250 (BioGRID) [PMID 23443559]; CHUK (BIND) [PMID 15494311, 15808510]; COPS3 (IntAct/BioGRID) [PMID 26186194, 28514442, 33961781]; CP (BioGRID) [PMID 24981860]; CREB1 (BIND) [PMID 15806162]; CREBBP (BIND) [PMID 15808510]; CTNNB1 (BIND) [PMID 15592430, 15829968]; CTSG (BioGRID) [PMID 33961781]; CYLD (BioGRID) [PMID 27591049]; CYTIP (IntAct/BioGRID) [PMID 26186194, 28514442, 33961781]; DACH1 (IntAct/BioGRID) [PMID 26186194, 28514442, 33961781]; DAO (BioGRID) [PMID 33961781]; DHRS2 (IntAct/BioGRID) [PMID 26186194, 28514442]; DKK2 (BioGRID) [PMID 33961781]; DMWD (IntAct/BioGRID) [PMID 19615732]; DNAJA1 (BioGRID) [PMID 33961781]; DPF2 (BioGRID) [PMID 28533407]; DTWD1 (BioGRID) [PMID 33961781]; E2F1 (BIND) [PMID 11799067, 15574337]; E2F2 (BIND) [PMID 15574337]; E2F3 (BIND) [PMID 15574337]; E2F4 (BIND) [PMID 11799067, 15525513, 15782160].
HBB interacts with EIF4A3 (BioGRID) [PMID 21145460]; ELK1 (BIND) [PMID 15806162]; ENTREP3 (BioGRID) [PMID 26186194]; EP300 (BIND) [PMID 15494311]; ERBB2 (BIND) [PMID 15380516]; ERBB3 (BioGRID) [PMID 24189400]; ERCC3 (BIND) [PMID 15893730]; ESR1 (BIND/BioGRID) [PMID 15808510, 23403292]; ESR2 (BioGRID) [PMID 29509190]; ESX1 (BIND) [PMID 15897875]; ETFDH (BioGRID) [PMID 33961781]; EZH2 (BioGRID) [PMID 36517590]; FAM234B (IntAct/BioGRID) [PMID 28514442, 33961781]; FANCD2 (BioGRID) [PMID 31180492]; FBLN7 (BioGRID) [PMID 33961781]; FHIP1A (IntAct) [PMID 34882091]; FHIP2A (IntAct) [PMID 34882091]; FNDC1 (BioGRID) [PMID 33961781]; FOXO1 (BioGRID) [PMID 24981860, 36964488]; FRMD1 (IntAct/BioGRID) [PMID 28514442]; GABARAPL1 (BioGRID) [PMID 22120110, 33961781]; GC (BioGRID) [PMID 24981860]; GDAP1 (BioGRID) [PMID 22939629]; GDPD1 (IntAct/BioGRID) [PMID 26186194, 28514442, 33961781]; GK (IntAct/BioGRID) [PMID 28514442].
HBB interacts with GLIPR1 (BioGRID) [PMID 33961781]; GNG8 (BioGRID) [PMID 33961781]; GRID1 (IntAct/BioGRID) [PMID 28514442, 33961781]; GSTT1 (IntAct/BioGRID) [PMID 28514442, 33961781]; GTF2B (BIND) [PMID 15897875]; GUCY1A1 (BioGRID) [PMID 33961781]; H2BC11 (IntAct/BioGRID) [PMID 28514442, 33961781]; H3-4 (BIND) [PMID 15494311]; HBA1 (BIND/IntAct/BioGRID/HPRD) [PMID 1390648, 1552945, 1618774, 6644819, 6683087, 9441940 and 12 more]; HBA2 (BIND/IntAct/BioGRID/HPRD) [PMID 1390648, 1552945, 1618774, 6644819, 6683087, 9441940 and 12 more]; HBE1 (BioGRID) [PMID 33961781]; HBG1 (IntAct) [PMID 6683087]; HBG2 (IntAct/HPRD) [PMID 6683087, 11827978]; HBM (IntAct/BioGRID) [PMID 32296183]; HBQ1 (IntAct/BioGRID) [PMID 32296183]; HBZ (BIND/IntAct/BioGRID/HPRD) [PMID 6683087, 11159543, 11747442, 25502805, 31515488, 32296183]; HCN1 (BioGRID) [PMID 33961781]; HDAC3 (BIND) [PMID 15494311, 15829968]; HDAC9 (BioGRID) [PMID 33961781]; HMGCLL1 (BioGRID) [PMID 33961781]; HOOK2 (IntAct) [PMID 34882091]; HP (BioGRID/HPRD) [PMID 7378053, 24981860]; HPX (BioGRID) [PMID 24981860]; HSD17B10 (IntAct/BioGRID) [PMID 29128334]; HSDL1 (BioGRID) [PMID 33961781].
HBB interacts with HSPA1A (DIP) [PMID 25156257]; HSPA1B (DIP) [PMID 25156257]; HSPA8 (IntAct/BioGRID) [PMID 28514442, 33961781]; IFI35 (BIND) [PMID 15380516]; IGHM (IntAct) [PMID 15174051]; IGLC1 (BioGRID) [PMID 24981860]; IGLL5 (BioGRID) [PMID 33961781]; IKBKB (BIND) [PMID 15494311]; ITLN2 (BioGRID) [PMID 33961781]; JOSD2 (IntAct/BioGRID) [PMID 26186194, 28514442, 33961781]; JUN (BIND) [PMID 15546613, 15806162]; KAT5 (BIND) [PMID 15829968]; KIFAP3 (BioGRID) [PMID 33961781]; KLF2 (BIND) [PMID 15735666]; KLK10 (BioGRID) [PMID 33961781]; LCN1 (BioGRID) [PMID 24981860]; LGALS3 (BioGRID) [PMID 33961781]; LOXL2 (BioGRID) [PMID 31409639]; LPAR2 (IntAct/BioGRID) [PMID 28514442, 33961781]; LPAR6 (BioGRID) [PMID 33961781]; LRRK2 (IntAct) [PMID 24687852]; MAP3K1 (BIND) [PMID 15829968]; MAPK6 (IntAct/BioGRID) [PMID 28514442, 33961781]; MAPT (IntAct) [PMID 35063084]; MATN2 (BioGRID) [PMID 33961781].
HBB interacts with MBD1 (BIND) [PMID 14633992]; MBD2 (BIND) [PMID 14633992]; MBD3 (BIND) [PMID 14633992]; MCM2 (BioGRID) [PMID 25963833]; MDM4 (IntAct/BioGRID) [PMID 28514442, 33961781]; MECP2 (BIND) [PMID 14633992]; MED1 (BIND) [PMID 15989967]; MED17 (BioGRID) [PMID 33961781]; MED4 (IntAct/BioGRID) [PMID 25281560]; MGAT4B (IntAct/BioGRID) [PMID 26186194, 28514442, 33961781]; MKI67 (IntAct/BioGRID) [PMID 26949251]; MLH1 (BioGRID) [PMID 33961781]; MSL1 (BioGRID) [PMID 33961781]; MSL2 (IntAct/BioGRID) [PMID 28514442, 33961781]; MYC (BIND) [PMID 15856024]; MYCN (BIND) [PMID 15660126]; NCOA3 (BIND) [PMID 15808510]; NCOR1 (BIND) [PMID 15829968]; NCOR2 (BIND) [PMID 15494311]; NDUFAF5 (IntAct/BioGRID) [PMID 26186194, 28514442, 33961781]; NEFM (BioGRID) [PMID 33961781]; NFKB1 (BIND) [PMID 15494311, 15829968]; NHLH2 (BioGRID) [PMID 33961781]; NR2C2 (BioGRID) [PMID 30463901]; NR3C1 (BioGRID) [PMID 35124280].
HBB interacts with NSD2 (IntAct/BioGRID) [PMID 24981860]; NUP210P1 (BioGRID) [PMID 33961781]; ORC2 (BIND) [PMID 15910003]; ORM1 (BioGRID) [PMID 24981860]; P2RX6 (BioGRID) [PMID 33961781]; PABPC1 (BioGRID) [PMID 18447585, 21145460]; PAN2 (BioGRID) [PMID 23398456]; PAX3 (IntAct/BioGRID) [PMID 24981860]; PDE4B (BioGRID) [PMID 34039624]; PDE7B (BioGRID) [PMID 33961781]; PDLIM7 (BioGRID) [PMID 26186194]; PGPEP1 (IntAct/BioGRID) [PMID 26186194, 28514442, 33961781]; PIAS2 (BIND) [PMID 15580267]; PLLP (BioGRID) [PMID 33961781]; PLXNB1 (IntAct/BioGRID) [PMID 28514442, 33961781]; PNKP (IntAct/BioGRID) [PMID 28514442, 33961781]; PNPLA1 (IntAct/BioGRID) [PMID 26186194, 28514442]; POLR2A (BIND) [PMID 15565158, 15808510, 15829968, 15899964]; PRR4 (BioGRID) [PMID 24981860]; PSMC5 (IntAct/BioGRID) [PMID 28514442, 33961781]; PTEN (BioGRID) [PMID 29117568]; PXK (BioGRID) [PMID 33961781]; RB1 (BIND) [PMID 15716956]; RBL2 (BIND) [PMID 15525513]; RBM8A (BioGRID) [PMID 21145460].
HBB interacts with RELA (BIND) [PMID 15494311, 15652748, 15660126]; RER1 (BioGRID) [PMID 33961781]; RHOA (BioGRID) [PMID 33961781]; RIC8A (BioGRID) [PMID 33961781]; RIGI (BioGRID) [PMID 32513696]; RNF8 (BioGRID) [PMID 35831895]; RPL32 (BioGRID) [PMID 33961781]; RUVBL1 (BIND) [PMID 15829968]; RUVBL2 (BIND) [PMID 15829968]; SCGB1D1 (BioGRID) [PMID 33961781]; SDCBP (BioGRID) [PMID 33961781]; SDHD (BioGRID) [PMID 33961781]; SELENOF (BioGRID) [PMID 33961781]; SELENOT (IntAct/BioGRID/HPRD) [PMID 16169070]; SEMG2 (IntAct/BioGRID) [PMID 28514442, 33961781]; SENP2 (BioGRID) [PMID 29969578]; SERPINA1 (BioGRID) [PMID 24981860]; SERPINA3 (BioGRID) [PMID 24981860]; SERPINB13 (BIND) [PMID 15829968]; SHOC2 (BIND) [PMID 1552945]; SLC2A14 (IntAct/BioGRID) [PMID 28514442, 33961781]; SLC9A5 (BioGRID) [PMID 33961781]; SMG6 (BioGRID) [PMID 21145460]; SMG7 (BioGRID) [PMID 21145460]; SNCA (BioGRID) [PMID 31686426].
HBB interacts with SP1 (BIND) [PMID 11988536]; SPRTN (BioGRID) [PMID 33567341]; SRF (BIND) [PMID 15806162]; SSX2 (BioGRID) [PMID 33961781]; SSX2B (BioGRID) [PMID 33961781]; STAG2 (BioGRID) [PMID 31010829]; STATH (BioGRID) [PMID 24981860]; STAU1 (BioGRID) [PMID 36232890]; STX17 (BioGRID) [PMID 33961781]; STXBP5L (BioGRID) [PMID 25002582]; TAB2 (BIND) [PMID 15829968]; TAF1 (BIND) [PMID 15899964, 15988478]; TAF12 (BioGRID) [PMID 33961781]; TF (BioGRID) [PMID 24981860]; TMEM92 (IntAct/BioGRID) [PMID 26186194, 28514442, 33961781]; TP53 (BioGRID) [PMID 12665691]; TRAF3IP3 (BioGRID) [PMID 33961781]; TTC19 (BioGRID) [PMID 33961781]; UBE2D1 (BIND) [PMID 15494311]; UBE2M (BioGRID) [PMID 28581483]; UBE2U (BioGRID) [PMID 33961781]; UBE2V1 (BioGRID) [PMID 33961781]; UCHL5 (BioGRID) [PMID 21800051]; UPF1 (BioGRID) [PMID 21145460]; UPF2 (BioGRID) [PMID 21145460].
HBB interacts with UPF3A (IntAct/BioGRID) [PMID 11163187, 21145460, 28514442, 33961781]; UPF3B (BioGRID) [PMID 11163187]; XRCC5 (BIND) [PMID 15910003]; YWHAE (BIND) [PMID 15494311]; YWHAQ (IntAct/BioGRID) [PMID 28514442, 33961781]; ZBTB17 (BIND) [PMID 15856024]; ZBTB33 (BIND) [PMID 15543138]; ZDHHC19 (BioGRID) [PMID 33961781]; ZNF598 (BioGRID) [PMID 28685749]; ZNRF1 (BioGRID) [PMID 33961781]; ZRANB1 (BioGRID) [PMID 35944360].
HBB is affected by heme (IntAct) [PMID 6539334, 7518430, 8114097, 8292032, 10080899, 11159543 and 4 more].
HBB is in a complex with HBA1 (IntAct) [PMID 7518430, 8292032, 14681455, 16765986]; HBA2 (IntAct) [PMID 7518430, 8292032, 14681455, 16765986]; HBZ (IntAct) [PMID 6539334, 11159543, 14681455, 19740759, 24100324].